vacuolar transmembrane transport
Candida albicans SC5314, Gene Ontology annotations

The process in which a solute is transported from one side of the vacuolar membrane to the other.

Identifier: GO:0034486
Synonyms: vacuolar membrane transport
Parent terms: is a transmembrane transport
Child terms with annotated genes: amino acid transmembrane export from vacuole (3); amino acid transmembrane import into vacuole (2); phytochelatin import into vacuole (1); glutathione transmembrane import into vacuole (1); molybdate ion export from vacuole (1)
Aspect: biological process
Evidence codes: IBA biological aspect of ancestor

Genes annotated directly (1):
- CAALFM_C306710WA (uncharacterized protein): involved in, IBA

Further genes annotated to more specific terms (7):
AVT4, CAALFM_C204500WA, CAALFM_C303690WA, CAALFM_C403700WA, CAALFM_C604110WA, CAALFM_CR04610CA, YCF1
